Ambenonium chloride
Homo sapiens, DSigDB

Evidence: approved drug, PubChem bioassay activity

Targets (1):
- ACHE (acetylcholinesterase (Yt blood group))
